smoothened signaling pathway involved in lung development (GO:0060506)
Mus musculus, miEAA, GO Annotations indirect mature

microRNAs (1):
mmu-miR-15a-5p
